Organism: Homo sapiens
Source: Harmonizome dataset GeneRIF Biological Term Annotations
Set type: biological term
Association: gene-biological term associations from literature-supported statements describing functions of genes
Measurement: association by literature curation

Genes (21):
- BIRC5 (baculoviral IAP repeat containing 5)
- GSK3B (glycogen synthase kinase 3 beta)
- PLA2G6 (phospholipase A2 group VI)
- TRPC3 (transient receptor potential cation channel subfamily C member 3)
- LMAN1 (lectin, mannose binding 1)
- PLA2G1B (phospholipase A2 group IB)
- CASP3 (caspase 3)
- CDK5 (cyclin dependent kinase 5)
- F2RL1 (F2R like trypsin receptor 1)
- STIM1 (stromal interaction molecule 1)
- ATP2C2 (ATPase secretory pathway Ca2+ transporting 2)
- NOL3 (nucleolar protein 3)
- PLA2G5 (phospholipase A2 group V)
- ATP2A3 (ATPase sarcoplasmic/endoplasmic reticulum Ca2+ transporting 3)
- ATP2A2 (ATPase sarcoplasmic/endoplasmic reticulum Ca2+ transporting 2)
- ABCA1 (ATP binding cassette subfamily A member 1)
- CDK1 (cyclin dependent kinase 1)
- EGF (epidermal growth factor)
- BBC3 (BCL2 binding component 3)
- ATP2A1 (ATPase sarcoplasmic/endoplasmic reticulum Ca2+ transporting 1)
- ASNS (asparagine synthetase (glutamine-hydrolyzing))

Set: thapsigargin
An organic heterotricyclic compound that is a hexa-oxygenated 6,7-guaianolide isolated fron the roots of Thapsia garganica L., Apiaceae. A potent skin irritant, it is used in traditional medicine as a counter-irritant. Thapsigargin inhibits Ca(2+)-transporting ATPase mediated uptake of calcium ions into sarcoplasmic reticulum and is used in experimentation examining the impacts of increasing cytosolic calcium concentrations. (Chemical Entities of Biological Interest Ontology, CHEBI_9516)
